microRNA set: Plec
Species: Mus musculus
Database: miEAA, NPInter mature

microRNAs (7):
- mmu-miR-193a-3p
- mmu-miR-193b-3p
- mmu-miR-1941-3p
- mmu-miR-1970
- mmu-miR-6240
- mmu-miR-883a-3p
- mmu-miR-883b-3p
